Gene set: GOBP_RNA_SPLICING_VIA_TRANSESTERIFICATION_REACTIONS
Species: Homo sapiens
Database: MSigDB 2026.2.Hs, GO biological process
Description: RNA splicing, via transesterification reactions
Exact source: GO:0000375

Members (337):
CDK11B, HNRNPF, MFAP1, RBM39, TSSC4, HNRNPU, RBM5, PRMT7, PPIL1, ACIN1, ZC3H14, CD2BP2, H1-3, LSM5, AAR2, NUCLEOLIN, SNRPC, CWC25, PQBP1, PRPF3, FRA10AC1, QKI, PRPF19, RBM23, RBM24,
RBM14, SNRPD2, RBMXL2, SNRPE, RBM7, DDX20, MAGOH, SRSF12, PAXBP1, HSPA8, ZRSR2, CLNS1A, H1-2, YJU2, WBP4, RPS6KB1, SNU13, IK, UBL5, EFTUD2, SNRPF, PRPF38A, PRPF6, STRAP, HNRNPM,
SRPK1, TRA2A, RBM42, NOVA1, SF3A3, RBM41, SF3B4, METTL3, CCDC12, KHDRBS1, BANP, CELF5, SF3B2, HTATSF1, U2AF1, RBMX, WTAP, BCAS2, KIN, CACTIN, SNRNP27, HNRNPC, GEMIN4, SNRPD3, NCBP2L,
PABPC1, DCPS, SNRPG, BUD13, RBPMS2, ZRSR2P1, RNF113B, SRPK3, CDC40, HNRNPH3, RBM8A, SNRPA, SRSF7, SF3B6, HNRNPA1, CELF2, SMN2, DDX41, HNRNPA2B1, RBM6, SART3, RBM11, KHSRP, KHDC4, PSME3IP1,
HNRNPUL2, MTREX, SNRNP48, PSIP1, XAB2, RBMY1J, RBM4B, SNRNP25, TAF12-DT, USP39, PNN, CIRSR, NSRP1, RBMXL3, DYRK1A, RBM15B, SFPQ, RBM10, RBM48, PUF60, SF3B5, SDE2, SNRNP200, PPIL3, RBMY1A1,
LSM2, GEMIN8, LSM6, TIA1, REST, WEE2-AS1, TRA2B, HNRNPK, GCFC2, CELF4, FAM32A, SNRNP70, C1QBP, WDR83, NCBP2, SNRNP35, HNRNPUL1, DHX8, DHX15, U2AF1L4, LSM3, PRPF8, SRSF2, ZNF830, RNPC3,
HNRNPA1L3, HNRNPL, HNRNPR, RNPS1, DDX1, RBM44, DNAJC17, AQR, ZMAT2, ZCCHC8, CWF19L2, SMU1, USP49, RBM47, ARGLU1, ZCRB1, GEMIN2, BCLAF3, CELF6, SYF2, SF3B3, CIRBP, SF3B1, SRSF10, CDK13,
SRSF3, SNRPB, METTL14, RBM15, SNRNP40, ESS2, LSM8, GPKOW, DDX23, DDX5, SRRM4, RBM4, SNW1, NCBP1, RSRC1, MAGOHB, TIAL1, SRSF9, CWC27, HNRNPA1L2, SF3A1, RBMXL1, KHDRBS3, C9orf78, CWC22,
RBM22, PRKRIP1, PPIL4, NOVA2, PPIL2, SRPK2, PPIH, ZMAT5, CENATAC, SART1, TFIP11, RBMY1D, PHF5A, NKAP, SRSF8, HNRNPH1, YJU2B, SAP30BP, PRPF4, HNRNPA3, SNIP1, STH, USP4, SRSF1, SF1,
GPATCH1, PTBP1, METTL16, PRPF40B, LSM4, LUC7L3, THUMPD2, RBMY1E, RBM17, THRAP3, TXNL4B, DHX38, NOL3, CLASRP, RBFOX3, CASC3, U2AF2, PRPF39, CCNL2, RBPMS, RBFOX1, DDX17, ILF3, DDX39A, SRRM2,
PRPF31, EIF4A3, DBR1, DHX9, CELF3, PRPF18, CTNNBL1, LSM1, DDX42, CCNL1, SRSF4, DDX46, SNRPB2, TXNL4A, RBMX2, SON, WDR70, PPWD1, SLU7, SRSF5, DHX16, SRRM1, ARB2A, RBMY1F, RNF113A,
NUP98, ISY1, PPIE, GEMIN5, GEMIN7, PLRG1, RSRP1, KHDRBS2, CRIPT, COIL, DHX40, CELF1, SCAF11, SNRPA1, PRPF38B, SMNDC1, SFSWAP, YTHDC1, SNRPN, WDR77, CDC5L, MPHOSPH10, PRPF40A, RBMY1B, PRMT5,
RBM3, DAZAP1, SRSF6, SCNM1, SMN1, LARP7, SYNCRIP, ZBTB7A, TGS1, ARMC7, PRP4K, SF3A2, LUC7L2, PCBP4, LUC7L, CWF19L1, PDCD7, GEMIN6, RBM20, SAP18, SETX, FMR1, PRDX6, LSM7, DHX35,
RBM25, CRNKL1, FRG1, BUD31, CWC15, SNRPD1, DDX39B, RALY, SNRPGP15, CDK11A, JMJD6, RBFOX2
